Organism: Homo sapiens
Source: miEAA, MNDR precursor

microRNAs (4):
hsa-mir-203a, hsa-mir-204, hsa-mir-30e, hsa-mir-31

microRNA set: Lung carcinoma
